Therapeutic Target Database, clinical trial target

Drugs by highest clinical status
Phase 2: LIK-066 (inhibitor); YG1699
Phase 1: GSK1614235 (blocker); LX2761; 1614235 + 2330672 (modulator)
Discontinued in Phase 2: T-1095 (modulator)
Investigative: Acerogenin A (inhibitor); Phlorizin (inhibitor); QCP (inhibitor); QSPac (inhibitor); QCPac (inhibitor); QNEQCPQVSac (inhibitor); 10-methoxy-N(1)-methylburnamine-17-O-veratrate (inhibitor); Alstiphyllanine F (inhibitor); Kushenol N (inhibitor); Alstiphyllanine E (inhibitor); Burnamine-17-O-3',4',5'-trimethoxybenzoate (inhibitor); Alstiphyllanine D (inhibitor); O-spiroketal glucoside (inhibitor); ACEROGENIN B (inhibitor); Sophoraflavanone G (inhibitor); sergliflozin (inhibitor); KURARINONE (inhibitor); KURAIDIN (inhibitor)

Function: Efficient substrate transport in mammalian kidney is provided by the concerted action of a low affinity high capacity and a high affinity low capacity Na(+)/glucose cotransporter arranged in series along kidney proximal tubules. Actively transports glucose into cells by Na(+) cotransport with a Na(+) to glucose coupling ratio of 2:1.
Class: Solute:sodium symporter
Synonyms: Solute carrier family 5 member 1; Na(+)/glucose cotransporter 1; NAGT; High affinity sodium-glucose cotransporter
Gene: SLC5A1
Target: Sodium/glucose cotransporter 1 (SGLT1)
